Gene set: CAPAN-1
Species: Homo sapiens
Database: Harmonizome dataset GDSC Cell Line Gene Expression Profiles
Set type: cell line
Association: gene-cell line associations by differential expression of gene across cell lines
Measurement: gene expression by microarray

High expression (200):
CLINT1, RIOK3, BTBD1, TSPAN3, SLC6A20, MIA2, GCNT3, TNK2, HSD17B2, MRPL46, BECN1, TFF2, OLFM4, LPIN2, PRSS3P2, EIF3J, CRISPLD2, TM4SF20, SPINK1, AGFG2, MUC4, SUMO1, H2BC21, RAB22A, KIF13B,
PTPRH, CCT6B, DGCR2, SLC9A8, BET1, SRD5A3, CEACAM7, SLC7A1, SAV1, PCSK6, MLYCD, TMC5, TOMM70, PRSS1, RETSAT, H2AC11, COQ10B, PRSS2, CYP2C18, GFPT1, CALCOCO2, FSHR, GCKR, PGPEP1, UTP14C,
MLX, ANXA10, SURF2, AVL9, IDH1, CHST4, CTSE, SACK1E, TMEM53, EPS8L3, H3C10, NEK4, TK2, UBE3C, ATP10B, PDE8A, MUC1, NSF, CEACAM6, DAP, ANKRD11, TARS1, PTK6, MUC5AC, NUDT4,
PCNP, TRIM31, CHMP2B, ZFAND6, CXCL5, WIPF2, GOLPH3, RBCK1, CALML4, TWF2, TBL2, CCPG1, IGFBP1, AARSD1, TMED10, CYP3A5, SETD2, VNN1, PLAT, PIP5K1B, DTX4, SPAG16, SLC33A1, LRRC31, MBTPS1,
YTHDF1, SEMG1, TOGARAM1, POLB, ASL, H2AC6, GNE, RAB20, PCTP, LACTB2, GOLGA4, EFCAB14, ADM2, CDC42EP4, CSF1, VIPR1, IFT20, GALC, MTUS1, SMURF1, IRS1, PLAAT3, PSME3, SLC28A3, FUT2,
KRT10, IGSF9B, LIPC, TOB1, VPS13C, PCK2, FLNB, TMED3, ATG13, SEPTIN2, FUT3, SPG11, GOLGA5, PNPO, CTH, KLF2, SRD5A1, GGNBP2, RNPEPL1, ACAD8, RIOX2, ZDHHC7, SLC44A4, XDH, TJP2,
MMP15, COPB1, EIF4H, PIK3C2B, FAM120A, VILL, ACBD3, LCN2, SCCPDH, SLC24A1, GABBR2, ALAS1, ANKRD12, VAPA, PRSS3, LAIR2, PSEN1, GALNT12, STK39, UGT1A10, PPP6R3, ARL14, WASL, SEC11A, HBEGF,
PCDH1, SPTLC1, TRIP4, FCGBP, PLEKHB2, PPCDC, APH1B, PPCS, NCDN, CHMP1A, VAPB, PLEKHM1, CCNL1, KCNH4, TDRD1, ARIH2, LOC650293, CUL4A, HIGD1B, ERN2, B4GALT7, AP3S2, UFM1, ARFIP1, MAGEF1

Low expression (231):
LMNB1 NUTF2 GLA COL8A2 FBXO5 SLBP KMT5A PHC3 WDHD1 TRAF3IP3 CAMLG HINT1 UBE2B LDHB DNMT1 FER CD209 KIF18A HMGB3P1 ESPL1 CHEK1 CEP131 CDCA3 RAPGEF6 NSD2
HSF2 ABHD17A HAUS7 ANTXR1 TBL1Y RBM12B KIF14 SKP1 MPDZ PKMYT1 BCAS4 GAD2 MYL2 RNASEH2A LNPEP HMGB3 PJA2 TUT4 NUP188 SMR3A RBMX2 CCHCR1 WEE1 NCAPD2 FRS2
ATP10A POLG2 AURKB SNRPA TUBB POLA1 AP3S1 ANKRD26 EIF2S3 SCAF4 CKS2 MAD2L1 TAF5 CRNKL1 CDC25C PITX2 TBX6 MTHFR CCL21 CD81 PPP2R2B ATP5MC2 NFYA PLK4 DOP1B
PPME1 CUTC DSPP PRPF8 LIG1 EXO1 MYH15 ALG12 VCAN KDELR1 KIF3A PFDN6 MTA2 PLA2G1B METTL3 CSRP2 OR12D2 TECR ZNF337 SNX5 SKIC3 ATG12 NARF CEP350 POLA2
BAX FOCAD PDK1 LDB1 CIT KIF3C H2AC15 FAM168A PSRC1 ZNF227 SERGEF NME4 BASP1 ZNF236 MXD3 PTTG1 HDAC2 FLCN BCL2 GINS1 RWDD1 MAP2K7 CDK19 SUPT4H1 ZNF124
NDRG3 ORC6 DNAJC8 POLD1 TTLL4 ATP5ME TBC1D19 CHAF1A THOC6 CD7 HMGB2 CCNF ORC3 ATP6V1F GADD45GIP1 TAS2R13 DEPDC1 NUP85 MELTF ASAP1-IT1 YEATS2 CIDEC NUDC METTL8 VCP
FLJ11292 RAC3 LOC81691 CHRNB1 LSM14B TBCE CBX1 CD320 NXT1 MCM6 ZNF702P EDIL3 NTAN1 PPIP5K2 CDON DAAM2 PCDHA5 FZD10 ZCCHC10 MLF2 TNFSF8 PPY2P MALT1 CTBP1 CD79B
MMS19 UBE2M SNX3 ADD1 CHD9 CACYBP TRMU NUDT1 FXYD1 HAND1 H4C1 HMGN4 KIF20A ADCY1 IFNA8 SCUBE3 PIP5K1A RIMS3 LILRP2 PTTG3P PDCL SRPX BRD7 TNFRSF13B VN1R1
MYH13 SAMHD1 APOD ASMTL BRCA2 CENPQ ERAP1 DYRK3 TNFRSF8 CEP55 STIP1 ELK4 SNX2 RBM17 RRM1 TRIM23 ZNF232 IGKC PGS1 PCGF3 TCOF1 NDUFS7 SLC16A2 CLDN17 NDST1
HMG20B CENPA DLG4 RBBP4 PYGO1 LSM2
